Organism: Caenorhabditis elegans
Source: Alliance of Genome Resources disease annotations
Evidence codes: IEA electronic annotation

Associated genes (2):
- rbg-1 (Rab3 GTPase-activating protein catalytic subunit): implicated via orthology, IEA based on Rab3GAP1 (Dme)
- rbg-2 (Rab3 GTPase-activating protein regulatory subunit): implicated via orthology, IEA based on Rab3-GAP (Dme)

Further genes annotated to more specific terms (2):
tbc-20, rab-18

Disease: Warburg micro syndrome
A syndrome characterized by severe intellectual disability, microcephaly, congenital cataract, microcornea, microphthalmia, agenesis or hypoplasia of the corpus callosum and hypogenitalism.
Identifier: DOID:0060237
Synonyms: micro syndrome; polyneuropathy, ocular abnormalities and neuronal vacuolation; WARBM; Warburg Sjo Fledelius syndrome
Parent terms: is a autosomal recessive disease; is a intellectual disability; is a microcephaly; is a hypogonadism; is a syndrome; is a optic atrophy; is a cataract; is a Multiple Abnormalities
Child terms with annotated genes: Warburg micro syndrome 1 (1); Warburg micro syndrome 2 (1); Warburg micro syndrome 3 (1); Warburg micro syndrome 4 (1)
